Organism: Homo sapiens
Source: Rat Genome Database disease ontology annotations
Evidence codes: EXP inferred from experiment; IAGP association of genotype and phenotype; IDA direct assay

Genes annotated directly (4):
- F5 (coagulation factor V): EXP from CTD; IAGP from ClinVar; IAGP from ClinVar PMID:11950065; 5 more | susceptibility, IAGP from OMIM
- PROC (protein C, inactivator of coagulation factors Va and VIIIa): IDA PMID:25196808
- PROS1 (protein S): EXP from CTD PMID:11703344
- TFPI (tissue factor pathway inhibitor): EXP from CTD PMID:11703344

Disease: thrombophilia due to activated protein C resistance
A thrombophilia characterized by resistance of F5 to cleavage and inactivation and increased tendency for thrombosis that has material basis in heterozygous mutation in F5 on chromosome 1q24.2.
Identifier: DOID:0111902
Synonyms: activated protein C resistance; APC resistance; Apc Resistance, Leiden Type; Factor V Leiden Thrombophilia; Hereditary Resistance To Activated Protein C; PCCF DEFICIENCY
Parent terms: is a autosomal dominant disease; is a thrombophilia; is a Inherited Blood Coagulation Disease; is a Coagulation Protein Disorders
